Organism: Rattus norvegicus
Source: Alliance of Genome Resources disease annotations
Evidence codes: IEA electronic annotation

Associated genes (1):
- Sigmar1 (sigma non-opioid intracellular receptor 1): implicated via orthology, IEA based on SIGMAR1 (Hsa)

Disease: autosomal recessive distal hereditary motor neuronopathy 2
A spinal muscular atrophy characterized by autosomal recessive inheritance of distal muscle weakness and muscle wasting primarily affecting the upper and lower limbswith onset typically in the first decade of life that has material basis in homozygous mutation in the SIGMAR1 gene on chromosome 9p13.
Identifier: DOID:0111065
Synonyms: autosomal recessive distal spinal muscular atrophy 2; dHMNJ; distal hereditary motor neuronopathy, Jerash type; distal hereditary motor neuropathy, autosomal recessive 2; distal hereditary motor neuropathy, Jerash type; distal motor neuropathy, Jerash type
Parent terms: is a autosomal recessive distal hereditary motor neuronopathy
